Atorvastatin ADME
Homo sapiens, Enrichr library Reactome Pathways 2024

Set type: genes taking part in a curated pathway
Resource: https://reactome.org/download-data

Genes (9):
- ABCB1 (ATP binding cassette subfamily B member 1)
- ABCC2 (ATP binding cassette subfamily C member 2)
- CYP3A4 (cytochrome P450 family 3 subfamily A member 4)
- PON1 (paraoxonase 1)
- PON3 (paraoxonase 3)
- SLCO1B1 (solute carrier organic anion transporter family member 1B1)
- SLCO1B3 (solute carrier organic anion transporter family member 1B3)
- SLCO2B1 (solute carrier organic anion transporter family member 2B1)
- UGT1A3 (UDP glucuronosyltransferase family 1 member A3)
